# ligand-activated transcription factor activity (GO:0098531)

Organism: Homo sapiens
Source: miEAA, GO Annotations indirect mature

microRNAs (121):
hsa-miR-6765-3p, hsa-miR-873-5p, hsa-miR-3646, hsa-let-7b-3p, hsa-miR-4635, hsa-miR-548g-5p, hsa-miR-548f-5p, hsa-let-7f-2-3p, hsa-miR-93-5p, hsa-miR-4536-5p, hsa-miR-3622b-3p, hsa-miR-4781-3p, hsa-miR-876-5p, hsa-miR-148b-3p, hsa-miR-548x-5p, hsa-miR-4786-3p, hsa-miR-621, hsa-miR-758-3p, hsa-miR-3167, hsa-miR-1468-3p, hsa-miR-3611, hsa-miR-506-5p, hsa-miR-8076, hsa-miR-4789-3p, hsa-miR-1185-1-3p,
hsa-miR-5011-5p, hsa-miR-4453, hsa-miR-26b-5p, hsa-miR-3133, hsa-miR-7843-3p, hsa-miR-2054, hsa-miR-20b-5p, hsa-miR-377-3p, hsa-miR-106a-5p, hsa-miR-4690-3p, hsa-miR-4668-5p, hsa-miR-19b-3p, hsa-miR-8485, hsa-miR-18b-5p, hsa-miR-154-3p, hsa-miR-10a-5p, hsa-miR-4750-3p, hsa-miR-190a-3p, hsa-miR-335-5p, hsa-miR-7848-3p, hsa-miR-3613-5p, hsa-miR-2113, hsa-miR-144-3p, hsa-miR-539-3p, hsa-miR-1236-3p,
hsa-miR-603, hsa-miR-33b-3p, hsa-miR-4725-5p, hsa-miR-526b-3p, hsa-miR-622, hsa-miR-374a-5p, hsa-miR-1277-5p, hsa-miR-4641, hsa-miR-1185-2-3p, hsa-miR-4643, hsa-miR-466, hsa-miR-487a-3p, hsa-miR-670-3p, hsa-miR-137-3p, hsa-miR-548aj-5p, hsa-miR-5580-3p, hsa-miR-8086, hsa-let-7a-3p, hsa-miR-5010-3p, hsa-miR-519d-3p, hsa-miR-129-5p, hsa-miR-381-3p, hsa-miR-10b-5p, hsa-miR-6870-3p, hsa-miR-1290,
hsa-miR-17-5p, hsa-miR-3667-3p, hsa-miR-6740-3p, hsa-miR-5685, hsa-miR-515-3p, hsa-miR-6734-3p, hsa-miR-4775, hsa-miR-1179, hsa-miR-4666a-3p, hsa-miR-483-3p, hsa-miR-1250-3p, hsa-miR-3662, hsa-miR-449c-3p, hsa-miR-374b-5p, hsa-miR-1277-3p, hsa-miR-98-3p, hsa-miR-32-3p, hsa-miR-300, hsa-miR-155-5p, hsa-miR-548aw, hsa-miR-519e-3p, hsa-miR-3171, hsa-miR-20a-5p, hsa-miR-504-5p, hsa-miR-3924,
hsa-miR-4698, hsa-miR-656-3p, hsa-miR-106b-5p, hsa-miR-7109-3p, hsa-miR-127-5p, hsa-miR-4735-3p, hsa-miR-485-3p, hsa-miR-30b-3p, hsa-miR-3622a-3p, hsa-miR-4538, hsa-let-7f-1-3p, hsa-miR-153-5p, hsa-miR-1246, hsa-miR-92a-3p, hsa-miR-218-5p, hsa-miR-19a-3p, hsa-miR-18a-5p, hsa-miR-186-5p, hsa-miR-942-5p, hsa-miR-33b-5p, hsa-miR-101-3p
